GO term: negative regulation of filamentous growth of a population of unicellular organisms in response to neutral pH
Species: Candida tropicalis MYA-3404
Database: Gene Ontology annotations
Description: Any process that stops, prevents or reduces the frequency, rate or extent of filamentous growth of a population of unicellular organisms in response to neutral pH.
Identifier: GO:1900441
Synonyms: down regulation of filamentous growth of a population of unicellular organisms in response to neutral pH; down-regulation of filamentous growth of a population of unicellular organisms in response to neutral pH; downregulation of filamentous growth of a population of unicellular organisms in response to neutral pH
Parent terms: is a regulation of filamentous growth of a population of unicellular organisms in response to neutral pH; is a negative regulation of filamentous growth of a population of unicellular organisms in response to pH
Regulates: negatively regulates filamentous growth of a population of unicellular organisms in response to neutral pH
Aspect: biological process
Evidence codes: IEA electronic annotation

Genes annotated directly (1):
- HAP5 (Hap5p): acts upstream of or within, IEA
